Gene list: GOBP_CD4_POSITIVE_ALPHA_BETA_T_CELL_ACTIVATION
Species: Homo sapiens
Database: MSigDB 2026.2.Hs, GO biological process
Description: CD4-positive, alpha-beta T cell activation
Exact source: GO:0035710

Members (127):
AGER ANXA1 AP3B1 ARG2 ASCL2 ATP7A BATF BRD2 BRD4 CBFB CCL19 CD160 CD274 CD55 CD69 CD80 CD81 CD86 CDH26 CEBPB CRACR2A CTSL ENTPD7 EP300 FOXP1
FOXP3 GATA3 GPR183 GPR65 HLA-DRA HLA-DRB1 HLA-DRB3 HMGB1 ICOS ICOSLG IL10 IL12B IL12RB1 IL18 IL18R1 IL18RAP IL2 IL21 IL23A IL23R IL27 IL6 IL6R IL6ST IRF4
JAK1 JAK3 JUNB KCNK18 KLHL25 KMT2A LEF1 LGALS1 LGALS9 LGALS9B LGALS9C LOXL3 LY9 MALT1 MEN1 MIR21 MTOR MYB NCKAP1L NFKBID NFKBIZ NKG7 NLRP3 OPA1 PDP2
PIK3R1 PRKCQ PRKCZ PSMA1 PSMA2 PSMA3 PSMA4 PSMA5 PSMA6 PSMA7 PSMB1 PSMB10 PSMB2 PSMB3 PSMB4 PSMB8 PSMB9 PTGER4 RARA RC3H1 RC3H2 RORA RORC RSAD2 RUNX1
RUNX3 SEMA4A SH3RF1 SLAMF6 SMAD7 SOCS1 SOCS3 SOCS5 SPN STAT3 STAT4 STAT5A STOML2 TARM1 TBK1 TBX21 TGFBR2 TMEM98 TNFSF18 TNFSF4 TOX TWSG1 VSIR XCL1 ZBTB7B
ZC3H12A ZFPM1
